# SNU-81

Organism: Homo sapiens
Source: Harmonizome dataset Sanger Dependency Map Cancer Cell Line Proteomics
Set type: cell line
Association: gene-cell line associations by differential expression of genes across cell lines
Measurement: protein expression by mass spectrometry

cell line derived from Colorectal Carcinoma Tumour (Cell Model Passports, SIDM00193)

Higher abundance (98):
- TOLLIP (toll interacting protein)
- COX5B (cytochrome c oxidase subunit 5B)
- CHDH (choline dehydrogenase)
- LUZP1 (leucine zipper protein 1)
- COQ3 (coenzyme Q3, methyltransferase)
- PPP6R3 (protein phosphatase 6 regulatory subunit 3)
- CEACAM5 (CEA cell adhesion molecule 5)
- ARHGEF1 (Rho guanine nucleotide exchange factor 1)
- MPST (mercaptopyruvate sulfurtransferase)
- CC2D1B (coiled-coil and C2 domain containing 1B)
- DBT (dihydrolipoamide branched chain transacylase E2)
- COA7 (cytochrome c oxidase assembly factor 7)
- INSR (insulin receptor)
- ERC2 (ELKS/RAB6-interacting/CAST family member 2)
- HADH (hydroxyacyl-CoA dehydrogenase)
- COQ9 (coenzyme Q9)
- IVD (isovaleryl-CoA dehydrogenase)
- MDN1 (midasin AAA ATPase 1)
- ATP1B1 (ATPase Na+/K+ transporting subunit beta 1)
- KRT14 (keratin 14)
- SERF2 (small EDRK-rich factor 2)
- ACADS (acyl-CoA dehydrogenase short chain)
- RMDN1 (regulator of microtubule dynamics 1)
- RBM27 (RNA binding motif protein 27)
- HOXB1 (homeobox B1)
- TBC1D15 (TBC1 domain family member 15)
- MECR (mitochondrial trans-2-enoyl-CoA reductase)
- FBXO22 (F-box protein 22)
- DECR2 (2,4-dienoyl-CoA reductase 2)
- TIGAR (TP53 induced glycolysis regulatory phosphatase)
- SUPV3L1 (Suv3 like RNA helicase)
- PRRC2B (proline rich coiled-coil 2B)
- WARS2 (tryptophanyl tRNA synthetase 2, mitochondrial)
- GTF3C4 (general transcription factor IIIC subunit 4)
- ALDH6A1 (aldehyde dehydrogenase 6 family member A1)
- RNF213 (ring finger protein 213)
- MPP1 (MAGUK p55 scaffold protein 1)
- HIBCH (3-hydroxyisobutyryl-CoA hydrolase)
- SCUBE1 (signal peptide, CUB domain and EGF like domain containing 1)
- UQCRC2 (ubiquinol-cytochrome c reductase core protein 2)
- FAM50A (family with sequence similarity 50 member A)
- UQCRB (ubiquinol-cytochrome c reductase binding protein)
- METTL1 (methyltransferase 1, tRNA methylguanosine)
- PRKAR2A (protein kinase cAMP-dependent type II regulatory subunit alpha)
- CHCHD3 (coiled-coil-helix-coiled-coil-helix domain containing 3)
- EBAG9 (estrogen receptor binding site associated antigen 9)
- ARMC8 (armadillo repeat containing 8)
- TST (thiosulfate sulfurtransferase)
- HDHD3 (haloacid dehalogenase like hydrolase domain containing 3)
- SUCLG2 (succinate-CoA ligase GDP-forming subunit beta)
- NDUFA6 (NADH:ubiquinone oxidoreductase subunit A6)
- MICAL1 (microtubule associated monooxygenase, calponin and LIM domain containing 1)
- SIRAL1 (SIR2 antiphage like 1)
- COX6B1 (cytochrome c oxidase subunit 6B1)
- PYGL (glycogen phosphorylase L)
- DNM1P26 (dynamin 1 pseudogene 26)
- ANAPC7 (anaphase promoting complex subunit 7)
- ECI1 (enoyl-CoA delta isomerase 1)
- NIPSNAP3A (nipsnap homolog 3A)
- SUCLG1 (succinate-CoA ligase GDP/ADP-forming subunit alpha)
- AFAP1 (actin filament associated protein 1)
- C1D (C1D nuclear receptor corepressor)
- CARM1 (coactivator associated arginine methyltransferase 1)
- MRPS15 (mitochondrial ribosomal protein S15)
- LYRM4 (LYR motif containing 4)
- PCK2 (phosphoenolpyruvate carboxykinase 2, mitochondrial)
- VPS51 (VPS51 subunit of GARP complex)
- ACSL5 (acyl-CoA synthetase long chain family member 5)
- HMGCL (3-hydroxy-3-methylglutaryl-CoA lyase)
- EPPK1 (epiplakin 1)
- MRI1 (methylthioribose-1-phosphate isomerase 1)
- AKAP1 (A-kinase anchoring protein 1)
- CLYBL (citramalyl-CoA lyase)
- CEP250 (centrosomal protein 250)
- COQ7 (coenzyme Q7, hydroxylase)
- SLC12A2 (solute carrier family 12 member 2)
- ATP1A1 (ATPase Na+/K+ transporting subunit alpha 1)
- AKAP8L (A-kinase anchoring protein 8 like)
- CPT2 (carnitine palmitoyltransferase 2)
- ETFDH (electron transfer flavoprotein dehydrogenase)
- NDUFS6 (NADH:ubiquinone oxidoreductase subunit S6)
- IFT22 (intraflagellar transport 22)
- COX6C (cytochrome c oxidase subunit 6C)
- AFG3L2 (AFG3 like matrix AAA peptidase subunit 2)
- AR (androgen receptor)
- UQCRC1 (ubiquinol-cytochrome c reductase core protein 1)
- HSPA9 (heat shock protein family A (Hsp70) member 9)
- HSCB (HscB mitochondrial iron-sulfur cluster cochaperone)
- ACAD8 (acyl-CoA dehydrogenase family member 8)
- ZNF229 (zinc finger protein 229)
- MRPS33 (mitochondrial ribosomal protein S33)
- ABHD10 (abhydrolase domain containing 10, depalmitoylase)
- PCBD2 (pterin-4 alpha-carbinolamine dehydratase 2)
- TRAPPC6B (trafficking protein particle complex subunit 6B)
- MALSU1 (mitochondrial assembly of ribosomal large subunit 1)
- LETM1 (leucine zipper and EF-hand containing transmembrane protein 1)
- SCP2 (sterol carrier protein 2)
- MCCC2 (methylcrotonyl-CoA carboxylase subunit 2)

Lower abundance (98):
- GTF3C2 (general transcription factor IIIC subunit 2)
- AMDHD2 (amidohydrolase domain containing 2)
- PYGM (glycogen phosphorylase, muscle associated)
- RNF220 (ring finger protein 220)
- LANCL2 (LanC like glutathione S-transferase 2)
- MAD2L2 (mitotic arrest deficient 2 like 2)
- ZFAND1 (zinc finger AN1-type containing 1)
- PLD2 (phospholipase D2)
- NCK1 (NCK adaptor protein 1)
- RAE1 (ribonucleic acid export 1)
- MSH6 (mutS homolog 6)
- KTI12 (KTI12 chromatin associated homolog)
- MSH2 (mutS homolog 2)
- LMAN2L (lectin, mannose binding 2 like)
- KMT2A (lysine methyltransferase 2A)
- PRNP (prion protein (Kanno blood group))
- MBD3 (methyl-CpG binding domain protein 3)
- SMARCD1 (SWI/SNF related BAF chromatin remodeling complex subunit D1)
- HNRNPLL (heterogeneous nuclear ribonucleoprotein L like)
- HPYR1 (Helicobacter pylori responsive 1)
- CDKAL1 (CDKAL1 threonylcarbamoyladenosine tRNA methylthiotransferase)
- PCDHB4 (protocadherin beta 4)
- A2M (alpha-2-macroglobulin)
- BLVRA (biliverdin reductase A)
- CHD1 (chromodomain helicase DNA binding protein 1)
- IFT27 (intraflagellar transport 27)
- PAICS (phosphoribosylaminoimidazole carboxylase and phosphoribosylaminoimidazolesuccinocarboxamide synthase)
- NDUFA3 (NADH:ubiquinone oxidoreductase subunit A3)
- RECQL (RecQ like helicase)
- ACBD6 (acyl-CoA binding domain containing 6)
- CRELD1 (CRELD disulfide isomerase 1)
- KBTBD11 (kelch repeat and BTB domain containing 11)
- SH3KBP1 (SH3 domain containing kinase binding protein 1)
- HMG20B (high mobility group 20B)
- AASS (aminoadipate-semialdehyde synthase)
- RPP30 (ribonuclease P/MRP subunit p30)
- NT5E (5'-nucleotidase ecto)
- ASCC1 (activating signal cointegrator 1 complex subunit 1)
- IFT122 (intraflagellar transport 122)
- SLC9D1 (solute carrier family 9 member D1)
- SPATS2L (spermatogenesis associated serine rich 2 like)
- MMP14 (matrix metallopeptidase 14)
- ASL (argininosuccinate lyase)
- CIT (citron rho-interacting serine/threonine kinase)
- ZFAND6 (zinc finger AN1-type containing 6)
- CRLF3 (cytokine receptor like factor 3)
- URM1 (ubiquitin related modifier 1)
- ZNF800 (zinc finger protein 800)
- POM121C (POM121 transmembrane nucleoporin C)
- ANXA6 (annexin A6)
- GTF3C3 (general transcription factor IIIC subunit 3)
- EIF2B2 (eukaryotic translation initiation factor 2B subunit beta)
- MSK32
- CDCA5 (cell division cycle associated 5)
- SKIC3 (SKI3 subunit of superkiller complex)
- PFKFB3 (6-phosphofructo-2-kinase/fructose-2,6-biphosphatase 3)
- LIPH (lipase H)
- ENPP4 (ectonucleotide pyrophosphatase/phosphodiesterase 4)
- RNF114 (ring finger protein 114)
- GGA3 (golgi associated, gamma adaptin ear containing, ARF binding protein 3)
- LAMB1 (laminin subunit beta 1)
- KIF2C (kinesin family member 2C)
- TMEM98 (transmembrane protein 98)
- TRAFD1 (TRAF-type zinc finger domain containing 1)
- WDR81 (WD repeat domain 81)
- STAT6 (signal transducer and activator of transcription 6)
- TP53I11 (tumor protein p53 inducible protein 11)
- NEMF (nuclear export mediator factor)
- TRA2A (transformer 2 alpha homolog)
- ENAH (ENAH actin regulator)
- LOC105375484 (uncharacterized LOC105375484)
- GLA (galactosidase alpha)
- FGB (fibrinogen beta chain)
- GPR107 (G protein-coupled receptor 107)
- DPYD (dihydropyrimidine dehydrogenase)
- FERMT3 (FERM domain containing kindlin 3)
- UTRN (utrophin)
- RFC2 (replication factor C subunit 2)
- NAP1L1 (nucleosome assembly protein 1 like 1)
- MIX23 (mitochondrial matrix import factor 23)
- RAB3GAP1 (RAB3 GTPase activating protein catalytic subunit 1)
- POLR2F (RNA polymerase II, I and III subunit F)
- VPS72 (vacuolar protein sorting 72 homolog)
- FAHD2A (fumarylacetoacetate hydrolase domain containing 2A)
- VPS37B (VPS37B subunit of ESCRT-I)
- RNASEL (ribonuclease L)
- GTF3C1 (general transcription factor IIIC subunit 1)
- RACGAP1 (Rac GTPase activating protein 1)
- STAG2 (STAG2 cohesin complex component)
- EIF4E2 (eukaryotic translation initiation factor 4E family member 2)
- RAB3D (RAB3D, member RAS oncogene family)
- SAMSN1 (SAM domain, SH3 domain and nuclear localization signals 1)
- EPS8L1 (EPS8 signaling adaptor L1)
- SLC39A6 (solute carrier family 39 member 6)
- MICA (MHC class I polypeptide-related sequence A)
- RRM2 (ribonucleotide reductase regulatory subunit M2)
- BNIP3L (BCL2 interacting protein 3 like)
- GMEB2 (glucocorticoid modulatory element binding protein 2)

Link: https://cellmodelpassports.sanger.ac.uk/passports/SIDM00193
